GSX1 (GS homeobox 1)
Homo sapiens, ChEA3 tissue library, urinary

Content: genes co-expressed with the factor in samples of this tissue

Co-expressed genes (300):
RP11-419L9.1, OR8J1, RP11-19H6.1, MTCYBP1, RP11-1021N1.1, RP11-161P17.2, PLA2G10, AC007064.29, RAC1P6, STMN1P2, ZNF736P3Y, SMIM1, HS3ST2, ITGA7, RP11-955H22.4, ATP7B, CST13P, NOBOX, TRBV1, RP1-172I22.1, AC010141.4, DNM1P47, AP000567.27, ATP5PD, CTD-2369P2.10,
IGHV3-30-2, RARRES2P10, RAB37, SPATA31E3P, KAT8, KIAA0586, GOLGA2P9, PRMT7, SLC29A4P2, IGKV2D-23, KRT17P2, ARGFXP1, ZNF624, KRTAP2-5P, AC009947.2, ACTR3BP1, CD6, OR6C4, SAMD13, RP11-1109M24.12, OR5G5P, AC007322.3, RP11-321E2.12, TSPY13P, MAS1LP2,
LELP1, FBXO46, CCER1, OR5AP2, GRAMD4P1, RP11-62L10.1, RARRES2P9, TSPY11P, AP3B2, FBXO9, ZNF485, CBX1P5, MICA, VN1R33P, NRSN1, RP11-241F15.5, ABCD1P2, AC004076.9, CTC-360J11.7, ASAH2B, CNN2P7, LL22NC03-22A12.9, ANAPC2, RP13-379L11.3, SLC25A1P4,
TAS2R16, IFT43, ZMAT5, CTD-2007F2.1, ODAD1, LIN28AP2, CTB-159G17.4, SLC2A7, MARK2P13, OR10K1, RP11-432M8.20, RARRES2P6, PHLDB3, RP4-717M23.2, ABHD17AP7, REXO1L2P, OR6C6, RP11-109F19.1, IGHVIII-26-1, OR4C50P, FXNP1, RP11-1166P10.6, NDRG3, TSPY25P, SAPCD2P2,
RP11-598G2.1, GPR137C, OSBPL10, DACT3, MRPL20, RP11-72M10.5, RP11-580J4.1, IGHVII-31-1, CTD-2230M5.3, IGHV3-50, RP1-85D24.2, RP11-583F24.3, EEF1AKMT1, RP11-443C10.3, EML2, DUX4L33, OR5D18, C16orf54, RP11-321E2.2, COX6B1P7, EIF1AD, EFCAB12, BLTP3A, CU104787.1, OR4A9P,
RP11-24P24.1, RABEPKP1, IGHVIII-67-3, AC004987.10, COX5BP8, OR8U1, POU3F2, OPN1LW, RP11-435I3.1, RP5-1116H23.1, HMGA1P7, LINC02914, TRIM60P16, RP11-417P24.1, RP11-434H6.2, OR6N1, RP11-147B8.4, IRX1P1, MARK4, DUX4L26, AC013269.5, OR7G15P, ARHGAP10, FAM166AP6, SPATA31A1,
NOX5, DAZ3, RP11-126O22.2, AC005086.3, POLR3KP2, OR5L2, TARS2P1, RNF17, RP11-506B6.5, NUGGC, RGS9, RP11-22N12.2, YRDCP3, TRAJ60, RP11-177B4.1, DUX4L35, RP11-1415C14.4, DRD5P2, CIRBP, GEMIN2, TRBV25OR9-2, AARD, MCF2L2, ZNF85, CFD,
RP11-97I14.1, DUX4L16, IGKV2D-14, ZNF500, EVX2, SFTPC, OR4A41P, RP11-368M16.10, TRIM77BP, RP11-498M14.2, DUX4L4, OR4A3P, AL672296.1, UAP1L1, RP11-432M8.5, OR4Q2, KRTAP19-4, ADAMTS17, CDC27P1, MARCKSL1P2, H4C5, ZNF101P1, CTD-2144E22.11, OR4K14, AC103563.6,
KCNA10, KATNIP, OR4A18P, EXOSC1, POM121L12, RP11-392L5.2, FOXF2, OR4A19P, AC079395.1, AC079355.1, RP11-583F24.4, IL27RA, KRTAP4-5, SLC30A4, TOR3A, RP11-805L22.1, SPCS1, H4C16, CDYL, CT476828.20, DUX4L18, RP11-228O6.2, RP11-467I20.5, OR52M1, CCDC60,
IL9RP4, OR8K1, VN1R70P, KCNN2, KRTAP10-7, SLC1A6, DUX4L25, MZB1, GSTT1, PLCD4, CST8, HSPB9, RP11-1277H1.3, CSTPP1, RP1-281E18.1, INMT, CH507-154B10.3, STK11IP, OR8J3, MTND6P20, OR6J1, TACC1P1, OR4K16P, DUX4L19, OR4A43P,
OR4H6P, H4C8, YY1AP1, RP11-317O24.3, ZSWIM1, CCDC134, RP11-548K12.5, QRICH1, CTD-2522B17.8, SLC28A2, SFMBT2, AC105342.1, PRKAG1, KRTCAP2, POTEB, OR4S1, CACNA1G, OR4A15, OR10N1P, FCRL4, OR8K5, ARHGAP23P1, CT476828.21, CT476828.5, RPL36P1,
OR10G3, H4C2, AC068831.12, NMNAT1, NPAP1P7, ZFPM2, ARGFX, RP11-163O19.1, OR6C2, RP11-1003J3.1, RHNO1, GUSBP9, ICA1L, RP11-68D16.2, FGGY, TSNARE1, TIMMDC1, AC092566.1, CAMK2G, AKIP1, ROCK1P1, RP5-901A4.5, RCC2P5, CRPP1, UIMC1
